Organism: Mus musculus
Source: Alliance of Genome Resources curated wild-type expression
Aspect: anatomical structure

Genes expressed here (8):
- Ccn2 (cellular communication network factor 2): (TS22, immunohistochemistry) PMID:10595311
- Hmcn1 (hemicentin 1): (TS22, RNA in situ) PMID:34504132
- Ihh (Indian hedgehog): (TS22, RNA in situ) PMID:19815519
- Prdm1 (PR domain containing 1, with ZNF domain): (TS22, immunohistochemistry) PMID:12204275
- Sox5 (SRY (sex determining region Y)-box 5): (TS22, RNA in situ) PMID:19815519
- Sox6 (SRY (sex determining region Y)-box 6): (TS22, RNA in situ) PMID:19815519
- Sox9 (SRY (sex determining region Y)-box 9): (TS22, RNA in situ) PMID:19815519
- Zfp445 (zinc finger protein 445): (TS22, RNA in situ) PMID:19815519

Structure: ilium cartilage condensation
Identifier: EMAPA:18347
Parent terms: is a pelvic girdle cartilage condensation; part of pelvic girdle skeleton
